# congenital myopathy 9A

Organism: Rattus norvegicus
Source: Alliance of Genome Resources disease annotations
Evidence codes: IEA electronic annotation

A congenital myopathy that is characterized by neonatal hypotonia, poor feeding, fractures of the long bones, and respiratory insufficiency and that has material basis in homozygous mutation in the FXR1 gene on chromosome 3q28.

Associated genes (1):
- Fxr1 (FMR1 autosomal homolog 1): implicated via orthology, IEA based on FXR1 (Hsa)

Identifier: DOID:0081343
Synonyms: CMYO9A; CMYP9A; congenital myopathy 9A with respiratory insufficiency and bone fractures; congenital myopathy with respiratory insufficiency and bone fractures; MYORIBF
Parent terms: is a autosomal recessive disease; is a congenital myopathy; is a respiratory failure; is a Bone Fractures
